# phosphatidylinositol-4,5-bisphosphate phospholipase C activity

Organism: Sus scrofa
Source: Gene Ontology annotations
Aspect: molecular function
Evidence codes: IBA biological aspect of ancestor; IEA electronic annotation; ISS sequence or structural similarity

Catalysis of the reaction: a 1,2-diacyl-sn-glycero-3-phospho-(1D-myo-inositol-4,5-bisphosphate) + H2O = 1D-myo-inositol 1,4,5-trisphosphate + a 1,2-diacyl-sn-glycerol + H+.

Genes annotated directly (2):
- PLCD4 (phospholipase C delta 4): enables, IEA; ISS; IBA
- PLCZ: enables, IEA; ISS; IBA

Genes annotated directly: enables, IEA; IBA (12):
- PLCB2 (phospholipase C beta 2)
- PLCB3 (phospholipase C beta 3)
- PLCD1 (phospholipase C delta 1)
- PLCD3 (phospholipase C delta 3)
- PLCE1 (phospholipase C epsilon 1)
- PLCG1 (phospholipase C gamma 1)
- PLCG2 (phospholipase C gamma 2)
- PLCH1 (phospholipase C eta 1)
- PLCH2 (phospholipase C eta 2)
- PLCL1 (phospholipase C like 1 (inactive))
- PLCL2 (phospholipase C like 2)
- PLCZ1 (phospholipase C zeta 1)

Genes annotated directly: enables, IEA (4):
- CCR1 (C-C motif chemokine receptor 1)
- CDT1 (chromatin licensing and DNA replication factor 1)
- PLCB1 (phospholipase C beta 1)
- PLCB4 (phospholipase C beta 4)

Identifier: GO:0004435
Synonyms: 1-phosphatidylinositol-4,5-bisphosphate phosphodiesterase activity; phosphatidylinositol-4,5-bisphosphate phospholipase C-type activity
Parent terms: is a C-type glycerophospholipase activity
